# absent cardiac desmosomes

Organism: Mus musculus
Source: Mouse Genome Informatics, Mammalian Phenotype annotations of single-gene genotypes

absence of one type of membrane junctions found within the intercalated discs that provide mechanical integrity and prevent separation of adjacent cells during contraction of cardiac tissue

Genes whose perturbation gives this phenotype (1):
- Jup (junction plakoglobin): Jup<tm1Kem>/Jup<tm1Kem> PMID:8954745; Jup<tm1Ruiz>/Jup<tm1Ruiz> PMID:8858175

Identifier: MP:0006268
Synonyms: absent cardiac macula adherens
Parent terms: is a abnormal myocardial fiber morphology
